Organism: Mus musculus
Source: TFLink, small- and large-scale evidence (part 4 of 4)

Targets, continued:
Setmar Setx Sez6 Sez6l Sez6l2 Sf1 Sf3a1 Sf3a2 Sf3a3 Sf3b1 Sf3b2 Sf3b3 Sf3b4 Sf3b6 Sfi1 Sfmbt1 Sfmbt2 Sfpq Sfr1 Sfrp1 Sfrp2 Sfrp4 Sfswap Sft2d1 Sft2d2
Sfta2 Sftpb Sftpd Sfxn1 Sfxn2 Sfxn3 Sfxn4 Sfxn5 Sgca Sgcb Sgce Sgf29 Sgip1 Sgk1 Sgk2 Sgk3 Sgms1 Sgms2 Sgo1 Sgo2 Sgo2b Sgpl1 Sgpp1 Sgsh Sgsm1
Sgsm2 Sgsm3 Sgta Sgtb Sh2b1 Sh2b2 Sh2b3 Sh2d3c Sh2d4b Sh2d5 Sh2d6 Sh3bgr Sh3bgrl Sh3bgrl2 Sh3bgrl3 Sh3bp1 Sh3bp2 Sh3bp4 Sh3bp5 Sh3bp5l Sh3d19 Sh3gl1 Sh3gl2 Sh3gl3 Sh3glb1
Sh3glb2 Sh3kbp1 Sh3pxd2a Sh3pxd2b Sh3rf1 Sh3rf2 Sh3rf3 Sh3tc1 Sh3yl1 Shank1 Shank3 Sharpin Shb Shc1 Shc2 Shc3 Shc4 Shcbp1 Shcbp1l Shd Shf Shfl Shisa2 Shisa3 Shisa4
Shisa5 Shisa6 Shisa7 Shisa8 Shisa9 Shisal2a Shisal2b Shkbp1 Shld1 Shld2 Shmt1 Shoc2 Shox2 Shpk Shprh Shq1 Shroom1 Shroom2 Shroom3 Siae Siah1a Siah1b Siah2 Sidt2 Sigirr
Sigmar1 Sik1 Sik2 Sik3 Sike1 Sil1 Sim1 Sim2 Simc1 Sin3a Sin3b Sinhcaf Sipa1 Sipa1l1 Sipa1l3 Sir2l1 Siral2 Sirpa Sirt1 Sirt2 Sirt3 Sirt4 Sirt6 Sirt7 Sit1
Siva1 Six1 Six2 Six3 Six4 Six5 Six6 Ska1 Ska3 Skap1 Skap2 Ski Skic2 Skic3 Skic8 Skida1 Skil Skint6 Skor1 Skp1 Skp2 Slain1 Slain2 Slbp Slc10a1
Slc10a2 Slc10a3 Slc10a5 Slc10a7 Slc11a1 Slc11a2 Slc12a2 Slc12a4 Slc12a6 Slc12a7 Slc12a8 Slc12a9 Slc13a2 Slc13a5 Slc14a1 Slc15a1 Slc15a3 Slc15a4 Slc16a1 Slc16a10 Slc16a12 Slc16a13 Slc16a14 Slc16a3 Slc16a5
Slc16a6 Slc16a9 Slc17a1 Slc17a2 Slc17a4 Slc17a5 Slc17a6 Slc17a7 Slc17a8 Slc17a9 Slc18a1 Slc18a2 Slc18a3 Slc18b1 Slc19a1 Slc19a2 Slc19a3 Slc1a1 Slc1a2 Slc1a3 Slc1a4 Slc1a5 Slc20a1 Slc20a2 Slc22a15
Slc22a20 Slc22a21 Slc22a23 Slc22a26 Slc22a4 Slc22a5 Slc23a1 Slc23a2 Slc23a3 Slc23a4 Slc24a4 Slc25a1 Slc25a10 Slc25a11 Slc25a12 Slc25a13 Slc25a14 Slc25a15 Slc25a16 Slc25a17 Slc25a19 Slc25a20 Slc25a22 Slc25a23 Slc25a25
Slc25a26 Slc25a27 Slc25a28 Slc25a29 Slc25a3 Slc25a30 Slc25a32 Slc25a34 Slc25a35 Slc25a36 Slc25a38 Slc25a39 Slc25a4 Slc25a40 Slc25a42 Slc25a44 Slc25a45 Slc25a46 Slc25a47 Slc25a5 Slc25a51 Slc25a53 Slc26a1 Slc26a10 Slc26a11
Slc26a2 Slc26a3 Slc26a5 Slc26a6 Slc26a8 Slc27a1 Slc27a2 Slc27a3 Slc27a4 Slc27a5 Slc27a6 Slc28a3 Slc29a1 Slc29a2 Slc29a3 Slc29a4 Slc2a1 Slc2a10 Slc2a13 Slc2a2 Slc2a3 Slc2a4 Slc2a5 Slc2a8 Slc2a9
Slc30a1 Slc30a10 Slc30a2 Slc30a3 Slc30a4 Slc30a5 Slc30a6 Slc30a7 Slc30a9 Slc31a1 Slc31a2 Slc33a1 Slc33a2 Slc34a2 Slc35a1 Slc35a2 Slc35a3 Slc35a4 Slc35a5 Slc35b1 Slc35b2 Slc35b3 Slc35b4 Slc35c1 Slc35d1
Slc35d2 Slc35d3 Slc35e1 Slc35e2 Slc35e3 Slc35e4 Slc35f1 Slc35f2 Slc35f5 Slc35f6 Slc35g1 Slc35h1 Slc36a1 Slc36a4 Slc37a1 Slc37a2 Slc37a3 Slc38a1 Slc38a10 Slc38a11 Slc38a12 Slc38a2 Slc38a3 Slc38a6 Slc38a7
Slc38a8 Slc38a9 Slc39a1 Slc39a10 Slc39a11 Slc39a13 Slc39a14 Slc39a2 Slc39a3 Slc39a4 Slc39a6 Slc39a8 Slc39a9 Slc3a1 Slc3a2 Slc40a1 Slc41a1 Slc41a2 Slc41a3 Slc43a1 Slc43a2 Slc43a3 Slc44a1 Slc44a2 Slc44a3
Slc44a4 Slc45a3 Slc45a4 Slc46a1 Slc46a3 Slc47a1 Slc47a2 Slc48a1 Slc49a3 Slc49a4 Slc4a11 Slc4a1ap Slc4a2 Slc4a3 Slc4a4 Slc4a7 Slc4a8 Slc4a9 Slc50a1 Slc52a2 Slc52a3 Slc5a11 Slc5a3 Slc5a4a Slc5a5
Slc5a6 Slc60a1 Slc60a2a Slc60a2b Slc60a2c Slc61a1 Slc66a1 Slc66a2 Slc66a3 Slc67a1 Slc67a2 Slc68a1 Slc68a2 Slc6a1 Slc6a12 Slc6a13 Slc6a15 Slc6a16 Slc6a19 Slc6a2 Slc6a20a Slc6a21 Slc6a3 Slc6a4 Slc6a6
Slc6a8 Slc6a9 Slc71a2 Slc72a1 Slc75a1 Slc7a1 Slc7a10 Slc7a14 Slc7a2 Slc7a3 Slc7a4 Slc7a5 Slc7a6 Slc7a6os Slc7a7 Slc7a9 Slc8a2 Slc8b1 Slc9a1 Slc9a2 Slc9a4 Slc9a5 Slc9a8 Slc9b1 Slc9b2
Slc9c1 Slc9d1 Slco1a1 Slco1a4 Slco1a7 Slco1b2 Slco2a1 Slco2b1 Slco3a1 Slco4a1 Slco4c1 Slco5a1 Slf1 Slf2 Slfn2 Slfn5 Slfn9 Slirp Slit2 Slit3 Slitrk3 Slitrk5 Slk Slmap Slpi
Sltm Slu7 Slx1b Slx4 Slx4ip Slx9 Smad1 Smad2 Smad3 Smad4 Smad5 Smad6 Smad7 Smad9 Smagp Smap1 Smap2 Smarca4 Smarca5 Smarcad1 Smarcal1 Smarcb1 Smarcc1 Smarcc2 Smarcd1
Smarcd2 Smarcd3 Smarce1 Smc1a Smc1b Smc2 Smc3 Smc4 Smc5 Smc6 Smchd1 Smcr8 Smdt1 Smg1 Smg5 Smg6 Smg7 Smg8 Smg9 Smim10l1 Smim10l2a Smim11 Smim12 Smim13 Smim14
Smim15 Smim17 Smim19 Smim20 Smim22 Smim26 Smim30 Smim31 Smim33 Smim40 Smim41 Smim43 Smim45 Smim5 Smim7 Smim8 Smlr1 Smndc1 Smo Smoc1 Smoc2 Smox Smpd1 Smpd2 Smpd3
Smpd4 Smpd5 Smpdl3b Sms Smtn Smtnl2 Smu1 Smurf1 Smurf2 Smyd2 Smyd3 Smyd4 Smyd5 Snai1 Snai2 Snai3 Snap23 Snap29 Snap47 Snap91 Snapc1 Snapc2 Snapc3 Snapc4 Snapc5
Snapin Snca Sncaip Sncb Sncg Snd1 Sned1 Snf8 Snhg11 Snhg16 Snip1 Snn Snrk Snrnp200 Snrnp25 Snrnp27 Snrnp35 Snrnp40 Snrnp48 Snrnp70 Snrpa Snrpa1 Snrpb Snrpb2 Snrpc
Snrpd1 Snrpd2 Snrpd3 Snrpe Snrpg Snrpn Snta1 Sntb1 Sntb2 Sntg1 Sntg2 Snu13 Snupn Snurf Snw1 Snx1 Snx10 Snx11 Snx12 Snx13 Snx14 Snx15 Snx16 Snx17 Snx18
Snx19 Snx2 Snx20 Snx21 Snx22 Snx24 Snx25 Snx27 Snx29 Snx3 Snx30 Snx32 Snx33 Snx4 Snx5 Snx6 Snx7 Snx8 Snx9 Soat1 Sobp Socs1 Socs2 Socs3 Socs4
Socs5 Socs6 Socs7 Sod1 Sod2 Sod3 Sohlh1 Sohlh2 Son Sorbs2 Sorbs3 Sorcs2 Sord Sorl1 Sort1 Sos1 Sos2 Sowahb Sowahc Sowahd Sox1 Sox11 Sox12 Sox13 Sox14
Sox15 Sox17 Sox18 Sox21 Sox30 Sox4 Sox5 Sox6 Sox7 Sox8 Sox9 Sp1 Sp2 Sp3 Sp4 Sp6 Sp9 Spa17 Spaca1 Spaca6 Spaca9 Spag1 Spag4 Spag5 Spag6
Spag7 Spag8 Spag9 Sparc Sparcl1 Spart Spast Spata1 Spata13 Spata17 Spata2 Spata20 Spata22 Spata24 Spata2l Spata3 Spata31e2 Spata33 Spata4 Spata46 Spata6 Spata6l Spata7 Spats1 Spats2
Spats2l Spc24 Spc25 Spcs1 Spcs2 Spcs3 Spdl1 Spdya Spdye4b Specc1 Specc1l Spef1 Spef1l Spef2 Speg Spg11 Spg21 Spg7 Sphk1 Sphk2 Spib Spic Spice1 Spidr Spin1
Spin4 Spindoc Spink10 Spink14 Spink2 Spint1 Spint2 Spint4 Spmap2 Spmip11 Spmip7 Spmip8 Spn Spns1 Spns2 Spock1 Spock2 Spon1 Spon2 Spop Spopl Spout1 Spp1 Sppl2b Sppl3
Spr Spred1 Spred2 Spred3 Spring1 Sprr2b Sprtn Spry1 Spry2 Spry4 Spryd3 Spryd4 Spryd7 Spsb1 Spsb2 Spsb3 Spsb4 Sptan1 Sptb Sptbn1 Sptbn4 Sptlc1 Sptlc2 Sptssa Spty2d1
Sqle Sqor Sqstm1 Sra1 Srbd1 Src Srcap Srcin1 Srd5a1 Srd5a3 Srebf1 Srebf2 Srek1ip1 Srf Srfbp1 Srgap1 Srgap2 Srgn Sri Srl Srms Srp14 Srp19 Srp68 Srp72
Srp9 Srpk2 Srpra Srprb Srr Srrd Srrm1 Srrm2 Srrm3 Srrm4 Srrt Srsf1 Srsf10 Srsf11 Srsf2 Srsf3 Srsf4 Srsf5 Srsf6 Srsf7 Srsf9 Srxn1 Ss18 Ss18l1 Ss18l2
Ssb Ssbp1 Ssbp2 Ssbp3 Ssbp4 Ssc4d Ssh1 Ssh2 Ssh3 Ssmem1 Ssna1 Sspn Sspo Ssr1 Ssr2 Ssr3 Ssr4 Ssrp1 Sstr2 Ssu72 Ssx2ip St13 St14 St3gal2 St3gal3
St3gal4 St3gal5 St3gal6 St6gal1 St6galnac2 St6galnac3 St6galnac4 St6galnac5 St6galnac6 St7l St8sia1 St8sia2 St8sia3 St8sia4 St8sia5 St8sia6 Stab1 Stab2 Stac Stac2 Stac3 Stag1 Stag2 Stag3 Stam
Stam2 Stambp Stambpl1 Stap2 Stard10 Stard13 Stard3 Stard3nl Stard4 Stard5 Stard6 Stard7 Stard8 Stard9 Stat1 Stat3 Stat5a Stat5b Stat6 Stau1 Stau2 Stbd1 Stc1 Stc2 Steap1
Steap2 Steap3 Steap4 Stil Stim1 Stim2 Stimate Stip1 Stk10 Stk11 Stk11ip Stk16 Stk17b Stk24 Stk25 Stk26 Stk3 Stk31 Stk32a Stk32b Stk32c Stk33 Stk35 Stk36 Stk38
Stk38l Stk39 Stk4 Stk40 Stkld1 Stmn1 Stmn2 Stmnd1 Stn1 Stom Stoml1 Stoml2 Stoml3 Ston1 Ston2 Stox1 Stox2 Stpg1 Stpg2 Stra6 Stra6l Stra8 Strada Stradb Strap
Strbp Strip1 Strip2 Strn3 Strn4 Stt3a Stt3b Stub1 Stum Stx11 Stx12 Stx16 Stx17 Stx18 Stx1a Stx1b Stx2 Stx3 Stx4a Stx5a Stx6 Stx7 Stx8 Stxbp1 Stxbp2
Stxbp3 Stxbp4 Stxbp5 Stxbp5l Stxbp6 Styk1 Styx Styxl1 Sub1 Sucla2 Suclg1 Suclg2 Sucnr1 Suco Suds3 Sufu Sugct Sugp1 Sugp2 Sugt1 Sulf1 Sulf2 Sult1a1 Sult1b1 Sult1d1
Sult2a8 Sult4a1 Sult5a1 Sult6b1 Sumf1 Sumf2 Sumo1 Sumo2 Sumo3 Sun1 Sun2 Suox Supt16 Supt20 Supt3 Supt5 Supt6 Supt7l Supv3l1 Surf1 Surf2 Surf4 Surf6 Susd1 Susd2
Susd3 Susd4 Susd6 Suv39h1 Suv39h2 Suz12 Sv2a Sv2c Svbp Svil Svip Svop Swap70 Swi5 Swsap1 Swt1 Syap1 Sybu Syce1 Syce2 Sycp1 Sycp2 Sycp3 Syde2 Syf2
Syk Sympk Syn1 Syn2 Syn3 Syna Syncrip Syndig1 Syndig1l Syne1 Syne2 Syne3 Syne4 Syngap1 Syngr1 Syngr2 Syngr3 Syngr4 Synj1 Synj2 Synj2bp Synm Synpo Synpo2 Synrg
Syp Sypl1 Sypl2 Sys1 Syt1 Syt12 Syt14 Syt15 Syt2 Syt3 Syt5 Syt7 Syt8 Syt9 Sytl5 Syvn1 Szrd1 Szt2 T Taar6 Tab1 Tab2 Tab3 Tacc1 Tacc2
Tacc3 Taco1 Tacr1 Tacstd2 Tada1 Tada2a Tada2b Tada3 Taf1 Taf10 Taf12 Taf13 Taf15 Taf1a Taf1b Taf1c Taf1d Taf3 Taf4 Taf4b Taf5 Taf5l Taf6 Taf6l Taf7
Taf7l Taf7l2 Taf8 Taf9 Taf9b Tafa2 Tafa4 Tafa5 Tagln Tagln2 Tagln3 Tal1 Tal2 Taldo1 Tamalin Tamm41 Tanc1 Tanc2 Tango2 Tango6 Tank Taok1 Taok2 Taok3 Tap1
Tapbp Tapbpl Tapt1 Tarbp1 Tarbp2 Tardbp Tars1 Tars2 Tars3 Tas1r1 Tas2r137 Tasor Tasor2 Tasp1 Tat Tatdn1 Tatdn2 Tatdn3 Tax1bp1 Tax1bp3 Taz Tbata Tbc1d1 Tbc1d10a Tbc1d10b
Tbc1d10c Tbc1d12 Tbc1d13 Tbc1d14 Tbc1d15 Tbc1d16 Tbc1d17 Tbc1d19 Tbc1d2 Tbc1d20 Tbc1d22a Tbc1d22b Tbc1d24 Tbc1d25 Tbc1d2b Tbc1d31 Tbc1d32 Tbc1d4 Tbc1d5 Tbc1d7 Tbc1d8 Tbc1d8b Tbc1d9 Tbc1d9b Tbca
Tbcb Tbcc Tbccd1 Tbcd Tbce Tbcel Tbck Tbk1 Tbkbp1 Tbl1x Tbl1xr1 Tbl2 Tbl3 Tbp Tbpl1 Tbr1 Tbrg1 Tbrg4 Tbx15 Tbx18 Tbx2 Tbx20 Tbx21 Tbx3 Tbx4
Tbx5 Tbx6 Tbxa2r Tc2n Tcaf2 Tcaim Tcam1 Tcea1 Tcea2 Tcea3 Tceal7 Tceal8 Tceal9 Tceanc Tceanc2 Tcerg1 Tcerg1l Tcf12 Tcf15 Tcf19 Tcf21 Tcf24 Tcf25 Tcf3 Tcf4
Tcf7 Tcf7l2 Tcfl5 Tchp Tcim Tcirg1 Tcl1 Tcn2 Tcof1 Tcp1 Tcp11l1 Tcp11l2 Tcta Tcte2 Tctn1 Tctn3 Tdg Tdh Tdo2 Tdp1 Tdp2 Tdrd12 Tdrd3 Tdrd5 Tdrd7
Tdrkh Tdrp Tead2 Tead3 Tec Tecpr1 Tecpr2 Tecr Tedc1 Tedc2 Teddm2 Tef Tefm Tek Tekt1 Tekt3 Tekt5 Tektl1 Telo2 Ten1 Tenm2 Tenm3 Tenm4 Tent2 Tent4a
Tent4b Tent5a Tent5b Tent5d Tep1 Tepsin Terb2 Terf1 Terf2 Terf2ip Tert Tes Tesc Tesk1 Tesk2 Tesmin Tespa1 Tet1 Tet2 Tet3 Tex10 Tex14 Tex15 Tex19.1 Tex2
Tex26 Tex261 Tex264 Tex30 Tex48 Tex50 Tex54 Tex9 Tfam Tfap2b Tfap2c Tfap4 Tfb1m Tfb2m Tfcp2 Tfcp2l1 Tfdp2 Tfe3 Tfeb Tff2 Tfg Tfip11 Tfpi Tfpi2 Tfpt
Tfr2 Tfrc Tgds Tgfa Tgfb1 Tgfb1i1 Tgfb3 Tgfbi Tgfbr1 Tgfbr2 Tgfbr3 Tgfbr3l Tgfbrap1 Tgif1 Tgif2 Tgm1 Tgm2 Tgoln1 Tgs1 Tha1 Thada Thap1 Thap11 Thap12 Thap2
Thap3 Thap4 Thap7 Thbd Thbs1 Thbs2 Thbs3 Them4 Them6 Them7 Themis Themis2 Thg1l Thnsl1 Thnsl2 Thoc1 Thoc2 Thoc2l Thoc3 Thoc6 Thoc7 Thop1 Thpo Thra Thrap3
Thrb Thsd1 Thsd4 Thsd7a Thtpa Thumpd1 Thumpd2 Thumpd3 Thy1 Thyn1 Tia1 Tial1 Tiam1 Ticam1 Ticam2 Ticrr Tie1 Tifa Tigar Tigd2 Tigd3 Tigd5 Tigit Timcc Timd2
Timeless Timm10 Timm10b Timm13 Timm17a Timm17b Timm21 Timm22 Timm23 Timm29 Timm44 Timm50 Timm8b Timm9 Timmdc1 Timp1 Timp2 Timp3 Timp4 Tinagl1 Tinf2 Tiparp Tipin Tiprl Tirap
Tjap1 Tjp1 Tjp2 Tjp3 Tk1 Tk2 Tkfc Tkt Tlcd1 Tlcd2 Tlcd3a Tlcd4 Tlcd5 Tle1 Tle2 Tle3 Tle4 Tle5 Tle6 Tlk1 Tlk2 Tll2 Tln1 Tln2 Tlnrd1
Tlr12 Tlr4 Tlr5 Tlx2 Tlx3 Tm2d1 Tm2d2 Tm2d3 Tm4sf20 Tm4sf5 Tm6sf1 Tm6sf2 Tm7sf2 Tm7sf3 Tm9sf1 Tm9sf2 Tm9sf3 Tm9sf4 Tma16 Tma7 Tmbim1 Tmbim4 Tmbim6 Tmc1 Tmc4
Tmc5 Tmc6 Tmc7 Tmc8 Tmcc1 Tmcc2 Tmcc3 Tmco1 Tmco4 Tmco6 Tmed1 Tmed10 Tmed2 Tmed3 Tmed4 Tmed5 Tmed6 Tmed7 Tmed9 Tmeff1 Tmeff2 Tmem101 Tmem106a Tmem106b Tmem106c
Tmem107 Tmem108 Tmem109 Tmem11 Tmem115 Tmem116 Tmem117 Tmem119 Tmem120a Tmem120b Tmem121b Tmem123 Tmem125 Tmem126a Tmem126b Tmem127 Tmem128 Tmem129 Tmem130 Tmem131 Tmem131l Tmem132a Tmem132b Tmem132c Tmem132e
Tmem135 Tmem138 Tmem139 Tmem140 Tmem141 Tmem143 Tmem144 Tmem145 Tmem147 Tmem14a Tmem14c Tmem150a Tmem151a Tmem151b Tmem154 Tmem156 Tmem158 Tmem161a Tmem161b Tmem163 Tmem164 Tmem165 Tmem167 Tmem167b Tmem168
Tmem169 Tmem170 Tmem170b Tmem175 Tmem176a Tmem176b Tmem177 Tmem178 Tmem179b Tmem18 Tmem183a Tmem184a Tmem184b Tmem184c Tmem185a Tmem185b Tmem186 Tmem19 Tmem190 Tmem191 Tmem192 Tmem196 Tmem198 Tmem198b Tmem200a
Tmem200c Tmem201 Tmem203 Tmem204 Tmem205 Tmem208 Tmem209 Tmem214 Tmem216 Tmem217 Tmem217b Tmem219 Tmem220 Tmem221 Tmem222 Tmem223 Tmem229a Tmem229b Tmem230 Tmem231 Tmem232 Tmem233 Tmem234 Tmem235 Tmem237
Tmem238 Tmem240 Tmem242 Tmem243 Tmem245 Tmem248 Tmem25 Tmem253 Tmem255a Tmem256 Tmem258 Tmem259 Tmem260 Tmem263 Tmem265 Tmem266 Tmem267 Tmem268 Tmem270 Tmem271rt Tmem275 Tmem33 Tmem35b Tmem37 Tmem38a
Tmem38b Tmem39a Tmem39b Tmem40 Tmem41a Tmem41b Tmem42 Tmem43 Tmem44 Tmem45b Tmem47 Tmem50a Tmem50b Tmem51 Tmem52 Tmem53 Tmem59 Tmem60 Tmem62 Tmem63a Tmem63b Tmem63c Tmem64 Tmem65 Tmem67
Tmem68 Tmem69 Tmem70 Tmem74 Tmem74b Tmem79 Tmem80 Tmem82 Tmem86a Tmem86b Tmem87a Tmem87b Tmem88 Tmem8b Tmem9 Tmem91 Tmem94 Tmem95 Tmem97 Tmem98 Tmem9b Tmf1 Tmie Tmod1 Tmod3
Tmpo Tmppe Tmprss11c Tmprss12 Tmprss13 Tmprss2 Tmprss6 Tmsb10 Tmsb15b1 Tmsb15b2 Tmsb15l Tmsb4x Tmt1a Tmt1b Tmtc1 Tmtc2 Tmtc3 Tmtc4 Tmub1 Tmub2 Tmx1 Tmx2 Tmx3 Tmx4 Tnc
Tnfaip1 Tnfaip2 Tnfaip3 Tnfaip6 Tnfaip8 Tnfaip8l1 Tnfaip8l2 Tnfaip8l3 Tnfrsf12a Tnfrsf13c Tnfrsf14 Tnfrsf19 Tnfrsf1a Tnfrsf1b Tnfrsf21 Tnfrsf22 Tnfrsf23 Tnfrsf25 Tnfrsf26 Tnfrsf8 Tnfrsf9 Tnfsf11 Tnfsf12 Tnfsf13 Tnfsf9
Tnfsfm13 Tnik Tnip1 Tnip2 Tnk1 Tnk2 Tnks Tnks2 Tnni1 Tnni2 Tnni3 Tnnt1 Tnnt2 Tnnt3 Tnpo1 Tnpo2 Tnpo3 Tnrc18 Tnrc6a Tnrc6b Tnrc6c Tns1 Tns2 Tns3 Tob1
Tob2 Toe1 Togaram1 Tollip Tom1 Tom1l1 Tom1l2 Tomm20 Tomm22 Tomm34 Tomm40 Tomm40l Tomm5 Tomm6 Tomm7 Tomm70a Top1 Top1mt Top2a Top2b Top3a Top3b Top6bl Topbp1 Topors
Tor1a Tor1aip1 Tor1aip2 Tor1b Tor2a Tor3a Tor4a Tox Tox2 Tox3 Tox4 Tpbg Tpbgl Tpcn1 Tpcn2 Tpd52 Tpd52l1 Tpd52l2 Tpgs1 Tpgs2 Tph1 Tph2 Tpi1 Tpk1 Tpm1
Tpm2 Tpm3 Tpm4 Tpmt Tpp1 Tpp2 Tppp Tppp3 Tpr Tpra1 Tprg1l Tprkb Tprn Tpst1 Tpst2 Tpt1 Tpx2 Tra2a Tra2b Trabd Trabd2b Tradd Traf2 Traf3 Traf3ip2
Traf3ip3 Traf4 Traf5 Traf6 Traf7 Trafd1 Traip Traj11 Traj12 Traj49 Traj59 Traj7 Trak1 Trak2 Tram1 Tram1l1 Tram2 Trank1 Trap1 Trap1a Trappc1 Trappc10 Trappc11 Trappc12 Trappc13
Trappc14 Trappc2 Trappc2b Trappc2l Trappc3 Trappc3l Trappc4 Trappc6a Trappc6b Trappc8 Trappc9 Trbv2 Trdmt1 Treh Trex1 Trf Trgv7 Trh Trhde Triap1 Trib1 Trib2 Trib3 Trim11 Trim12c
Trim13 Trim14 Trim16 Trim17 Trim2 Trim21 Trim23 Trim24 Trim25 Trim26 Trim27 Trim28 Trim29 Trim3 Trim30a Trim30d Trim32 Trim34a Trim35 Trim36 Trim44 Trim46 Trim47 Trim52 Trim54
Trim56 Trim59 Trim6 Trim62 Trim63 Trim65 Trim66 Trim68 Trim69 Trim7 Trim71 Trim72 Trim8 Trim9 Trio Triobp Trip10 Trip11 Trip12 Trip13 Trip4 Trip6 Triqk Trir Trit1
Trmo Trmt1 Trmt10a Trmt10b Trmt10c Trmt11 Trmt112 Trmt13 Trmt1l Trmt2a Trmt2b Trmt44 Trmt5 Trmt6 Trmt61a Trmt9b Trmu Trnau1ap Trnp1 Trnt1 Tro Troap Trp53 Trp53bp1 Trp53bp2
Trp53i11 Trp53i13 Trp53inp1 Trp53inp2 Trp53rka Trp53rkb Trp53tg5 Trpc1 Trpc2 Trpc3 Trpc4 Trpc4ap Trpm1 Trpm2 Trpm3 Trpm4 Trpm5 Trpm7 Trpm8 Trps1 Trpt1 Trpv2 Trpv4 Trrap Trub1
Trub2 Tsacc Tsc1 Tsc2 Tsc22d1 Tsc22d2 Tsc22d3 Tsc22d4 Tsen15 Tsen2 Tsen34 Tsen54 Tsfm Tsg101 Tsga10 Tshr Tshz1 Tshz2 Tshz3 Tsku Tsn Tsnax Tsnaxip1 Tspan1 Tspan11
Tspan12 Tspan13 Tspan14 Tspan15 Tspan17 Tspan18 Tspan31 Tspan33 Tspan4 Tspan5 Tspan6 Tspan9 Tspo Tspyl1 Tspyl2 Tspyl3 Tspyl4 Tspyl5 Tsr1 Tsr2 Tsr3 Tssc4 Tssk3 Tssk6 Tst
Tstd1 Tstd2 Tstd3 Ttbk2 Ttc1 Ttc12 Ttc13 Ttc14 Ttc16 Ttc17 Ttc19 Ttc21a Ttc21b Ttc22 Ttc23 Ttc23l Ttc24 Ttc27 Ttc28 Ttc29 Ttc32 Ttc33 Ttc34 Ttc36 Ttc38
Ttc39a Ttc39b Ttc39c Ttc39d Ttc4 Ttc41 Ttc5 Ttc7 Ttc7b Ttc8 Ttc9 Ttc9b Ttc9c Ttf1 Ttf2 Tti1 Tti2 Ttk Ttl Ttll1 Ttll10 Ttll11 Ttll12 Ttll13 Ttll3
Ttll4 Ttll5 Ttll6 Ttll7 Ttll8 Ttll9 Ttn Ttpa Ttpal Ttr Ttyh1 Ttyh2 Ttyh3 Tuba1a Tuba1b Tuba1c Tuba4a Tuba8 Tubb2a Tubb2b Tubb3 Tubb4b Tubb6 Tubd1 Tube1
Tubg1 Tubg2 Tubgcp2 Tubgcp3 Tubgcp4 Tubgcp5 Tubgcp6 Tufm Tuft1 Tulp2 Tulp3 Tulp4 Tusc1 Tusc2 Tusc3 Tut1 Tut4 Tut7 Tvp23a Tvp23b Twf1 Twf2 Twist1 Twnk Twsg1
Txlng Txn1 Txn2 Txndc11 Txndc12 Txndc15 Txndc16 Txndc17 Txndc5 Txndc9 Txnip Txnl1 Txnl4a Txnl4b Txnrd1 Txnrd2 Tymp Tyms Tyro3 Tyrobp Tysnd1 Tyw1 Tyw2 Tyw3 Tyw5
Tzmp1 U2af1 U2af1l4 U2af2 U2surp Uaca Uap1 Uap1l1 Uba1 Uba2 Uba3 Uba5 Uba52 Uba6 Uba7 Ubac1 Ubac2 Ubald1 Ubald2 Ubap1 Ubap2 Ubap2l Ubash3a Ubash3b Ubb
Ubc Ube2a Ube2b Ube2c Ube2d1 Ube2d2a Ube2d3 Ube2dnl1 Ube2e1 Ube2e2 Ube2e3 Ube2f Ube2g1 Ube2g2 Ube2h Ube2i Ube2j1 Ube2j2 Ube2k Ube2l3 Ube2l6 Ube2m Ube2n Ube2o Ube2q1
Ube2q2 Ube2ql1 Ube2r2 Ube2s Ube2t Ube2v1 Ube2v2 Ube2w Ube2z Ube3a Ube3b Ube3c Ube3d Ube4a Ube4b Ubfd1 Ubiad1 Ubl3 Ubl4a Ubl5 Ubl7 Ublcp1 Ubn1 Ubn2 Ubox5
Ubp1 Ubqln1 Ubqln2 Ubqln4 Ubr1 Ubr2 Ubr3 Ubr4 Ubr5 Ubr7 Ubtd1 Ubtd2 Ubxn1 Ubxn10 Ubxn11 Ubxn2a Ubxn2b Ubxn4 Ubxn6 Ubxn7 Ubxn8 Uchl1 Uchl3 Uchl5 Uck1
Uck2 Uckl1 Ucp1 Ucp2 Uevld Ufc1 Ufd1 Ufl1 Ufm1 Ufsp1 Ufsp2 Ugcg Ugdh Uggt1 Uggt2 Ugp2 Ugt1a1 Ugt1a5 Ugt1a6a Ugt1a6b Ugt1a9 Ugt2a3 Ugt2b1 Ugt2b34 Ugt2b35
Ugt2b36 Ugt2b5 Ugt3a2 Ugt8a Uhmk1 Uhrf1 Uhrf2 Uimc1 Ulk1 Ulk2 Ulk3 Ulk4 Umad1 Umodl1 Umps Unc119 Unc119b Unc13a Unc13b Unc13d Unc45a Unc45b Unc50 Unc5b Unc5c
Unc5d Unc79 Unc80 Unc93b1 Uncx Ung Unk Unkl Uox Upb1 Upf1 Upf2 Upf3a Upf3b Upp1 Upp2 Uprt Uqcc1 Uqcc2 Uqcc3 Uqcc4 Uqcc5 Uqcc6 Uqcr10 Uqcr11
Uqcrb Uqcrc1 Uqcrc2 Uqcrfs1 Uqcrh Uqcrq Urad Urah Urb1 Urb2 Urgcp Uri1 Urm1 Uroc1 Urod Uros Usb1 Use1 Usf1 Usf2 Usf3 Ush1g Uso1 Usp1 Usp10
Usp11 Usp12 Usp13 Usp14 Usp15 Usp16 Usp18 Usp19 Usp2 Usp20 Usp21 Usp22 Usp24 Usp25 Usp27x Usp28 Usp29 Usp3 Usp30 Usp31 Usp32 Usp33 Usp34 Usp35 Usp36
Usp37 Usp38 Usp39 Usp4 Usp40 Usp42 Usp43 Usp44 Usp45 Usp46 Usp47 Usp48 Usp49 Usp5 Usp51 Usp53 Usp6nl Usp8 Usp9x Uspl1 Ust Utf1 Utp11 Utp14a Utp14b
Utp15 Utp18 Utp20 Utp23 Utp25 Utp3 Utp4 Utp6 Uty Uvrag Uvssa Uxs1 Uxt Vac14 Vamp1 Vamp2 Vamp4 Vamp5 Vamp8 Vangl1 Vangl2 Vapa Vapb Vars1 Vars2
Vash1 Vash2 Vasn Vasp Vat1 Vax1 Vax2 Vbp1 Vcam1 Vcan Vcf1 Vcf2 Vcl Vcp Vcpip1 Vcpkmt Vdac1 Vdac2 Vdac3 Vdr Vegfa Vegfb Vegfc Vezf1 Vezt
Vgf Vgll2 Vgll3 Vgll4 Vhl Vil1 Vill Vim Vipas39 Vipr1 Vipr2 Virma Vkorc1 Vkorc1l1 Vldlr Vma12 Vma21 Vma22 Vmac Vmn1r235 Vmn1r33 Vmn1r4 Vmn2r56 Vmp1 Vopp1
Vpreb1a Vps11 Vps13a Vps13b Vps13c Vps13d Vps16 Vps18 Vps25 Vps26a Vps26b Vps28 Vps29 Vps33a Vps33b Vps35 Vps35l Vps36 Vps37a Vps37b Vps37c Vps37d Vps39 Vps41 Vps45
Vps4a Vps4b Vps50 Vps51 Vps53 Vps54 Vps72 Vps8 Vps9d1 Vrk1 Vrk2 Vrk3 Vrtn Vsig10 Vsig8 Vsir Vstm2a Vstm2l Vstm5 Vta1 Vti1a Vti1b Vtn Vwa1 Vwa2
Vwa3a Vwa3b Vwa8 Vwc2 Vwc2l Vwf Wac Wapl Wars1 Wars2 Wasf1 Wasf2 Washc1 Washc2 Washc3 Washc4 Washc5 Wasl Wbp1 Wbp11 Wbp1l Wbp2 Wbp2nl Wbp4 Wdcp
Wdfy1 Wdfy2 Wdfy3 Wdhd1 Wdpcp Wdr1 Wdr11 Wdr12 Wdr13 Wdr17 Wdr18 Wdr19 Wdr24 Wdr25 Wdr26 Wdr3 Wdr31 Wdr33 Wdr35 Wdr36 Wdr37 Wdr38 Wdr4 Wdr41 Wdr43
Wdr44 Wdr45 Wdr45b Wdr47 Wdr48 Wdr5 Wdr53 Wdr54 Wdr55 Wdr59 Wdr5b Wdr6 Wdr62 Wdr7 Wdr70 Wdr73 Wdr74 Wdr75 Wdr76 Wdr77 Wdr81 Wdr82 Wdr83 Wdr83os Wdr86
Wdr89 Wdr90 Wdr91 Wdr93 Wdsub1 Wdtc1 Wee1 Wfdc10 Wfdc2 Wfdc21 Wfdc3 Wfikkn1 Wfikkn2 Wfs1 Whamm Whrn Wif1 Wipf1 Wipf2 Wipf3 Wipi1 Wipi2 Wiz Wls Wnk1
Wnk2 Wnk4 Wnt10a Wnt10b Wnt11 Wnt16 Wnt2 Wnt2b Wnt3 Wnt3a Wnt4 Wnt5a Wnt5b Wnt6 Wnt7a Wnt7b Wnt8a Wnt9a Wnt9b Wrap53 Wrap73 Wrn Wrnip1 Wsb1 Wsb2
Wscd1 Wscd2 Wtap Wtip Wwc1 Wwc2 Wwox Wwp1 Wwp2 Wwtr1 Xab2 Xaf1 Xbp1 Xcr1 Xdh Xiap Xkr4 Xkr5 Xkr6 Xkr7 Xkr8 Xkrx Xndc1 Xntrpc Xpa
Xpc Xpnpep1 Xpnpep3 Xpo1 Xpo4 Xpo5 Xpo6 Xpo7 Xpot Xpr1 Xrcc1 Xrcc2 Xrcc3 Xrcc4 Xrcc5 Xrcc6 Xrn1 Xrn2 Xrra1 Xtbd1 Xxylt1 Xylt1 Xylt2 Yae1d1 Yaf2
Yap1 Yars1 Yars2 Ybey Ybx1 Ybx3 Ydjc Yeats2 Yeats4 Yes1 Yif1a Yif1b Yipf1 Yipf2 Yipf3 Yipf4 Yipf5 Yipf6 Yjefn3 Yju2 Yju2b Ykt6 Ylpm1 Yme1l1 Yod1
Ypel1 Ypel3 Ypel4 Ypel5 Yrdc Ythdc1 Ythdc2 Ythdf1 Ythdf2 Ythdf3 Ywhab Ywhae Ywhag Ywhah Ywhaq Ywhaz Yy1 Yy2 Zap70 Zar1 Zbed3 Zbed4 Zbed6 Zbp1 Zbtb1
Zbtb10 Zbtb11 Zbtb12 Zbtb14 Zbtb16 Zbtb17 Zbtb18 Zbtb2 Zbtb20 Zbtb21 Zbtb22 Zbtb24 Zbtb25 Zbtb26 Zbtb3 Zbtb33 Zbtb34 Zbtb35 Zbtb37 Zbtb38 Zbtb39 Zbtb4 Zbtb40 Zbtb41 Zbtb42
Zbtb43 Zbtb44 Zbtb45 Zbtb46 Zbtb47 Zbtb48 Zbtb49 Zbtb5 Zbtb6 Zbtb7a Zbtb7b Zbtb7c Zbtb8os Zbtb9 Zc2hc1a Zc2hc1c Zc3h10 Zc3h11a Zc3h12a Zc3h12b Zc3h12c Zc3h13 Zc3h14 Zc3h15 Zc3h18
Zc3h3 Zc3h4 Zc3h6 Zc3h7a Zc3h8 Zc3hav1 Zc3hav1l Zc3hc1 Zcchc10 Zcchc14 Zcchc17 Zcchc18 Zcchc2 Zcchc24 Zcchc3 Zcchc4 Zcchc7 Zcchc8 Zcchc9 Zcrb1 Zcwpw1 Zdbf2 Zdhhc1 Zdhhc12 Zdhhc13
Zdhhc14 Zdhhc16 Zdhhc17 Zdhhc18 Zdhhc19 Zdhhc2 Zdhhc20 Zdhhc21 Zdhhc23 Zdhhc24 Zdhhc3 Zdhhc4 Zdhhc5 Zdhhc6 Zdhhc7 Zdhhc9 Zeb1 Zeb2 Zer1 Zfand1 Zfand2a Zfand2b Zfand3 Zfand4 Zfand5
Zfand6 Zfas1 Zfat Zfc3h1 Zfhx2 Zfhx3 Zfhx4 Zfp1 Zfp1003 Zfp1004 Zfp1005 Zfp1006 Zfp1007 Zfp101 Zfp105 Zfp106 Zfp109 Zfp11 Zfp110 Zfp111 Zfp112 Zfp113 Zfp114 Zfp119a Zfp119b
Zfp12 Zfp120 Zfp128 Zfp13 Zfp141 Zfp142 Zfp143 Zfp146 Zfp148 Zfp157 Zfp160 Zfp169 Zfp174 Zfp180 Zfp182 Zfp184 Zfp185 Zfp189 Zfp2 Zfp202 Zfp207 Zfp212 Zfp213 Zfp217 Zfp219
Zfp229 Zfp235 Zfp236 Zfp239 Zfp24 Zfp248 Zfp251 Zfp26 Zfp260 Zfp263 Zfp266 Zfp267 Zfp27 Zfp273 Zfp275 Zfp276 Zfp277 Zfp28 Zfp280b Zfp280c Zfp280d Zfp281 Zfp282 Zfp286 Zfp287
Zfp292 Zfp296 Zfp3 Zfp30 Zfp316 Zfp318 Zfp319 Zfp322a Zfp324 Zfp326 Zfp329 Zfp334 Zfp335 Zfp341 Zfp345 Zfp346 Zfp35 Zfp354a Zfp354b Zfp354c Zfp358 Zfp36 Zfp365 Zfp367 Zfp369
Zfp36l1 Zfp36l2 Zfp382 Zfp383 Zfp384 Zfp385b Zfp386 Zfp39 Zfp395 Zfp397 Zfp398 Zfp40 Zfp407 Zfp408 Zfp41 Zfp410 Zfp414 Zfp418 Zfp420 Zfp422 Zfp423 Zfp426 Zfp428 Zfp438 Zfp442
Zfp444 Zfp446 Zfp449 Zfp451 Zfp454 Zfp455 Zfp457 Zfp459 Zfp46 Zfp462 Zfp467 Zfp472 Zfp473 Zfp493 Zfp503 Zfp507 Zfp51 Zfp511 Zfp512 Zfp512b Zfp513 Zfp516 Zfp518a Zfp518b Zfp521
Zfp524 Zfp526 Zfp532 Zfp536 Zfp54 Zfp551 Zfp553 Zfp558 Zfp560 Zfp563 Zfp566 Zfp568 Zfp57 Zfp574 Zfp575 Zfp579 Zfp58 Zfp580 Zfp583 Zfp592 Zfp593 Zfp595 Zfp597 Zfp598 Zfp599
Zfp60 Zfp605 Zfp606 Zfp607b Zfp608 Zfp609 Zfp61 Zfp612 Zfp617 Zfp618 Zfp619 Zfp62 Zfp622 Zfp623 Zfp628 Zfp629 Zfp637 Zfp638 Zfp639 Zfp64 Zfp644 Zfp646 Zfp65 Zfp652 Zfp653
Zfp655 Zfp658 Zfp661 Zfp663 Zfp664 Zfp667 Zfp668 Zfp672 Zfp68 Zfp687 Zfp688 Zfp689 Zfp69 Zfp691 Zfp692 Zfp696 Zfp697 Zfp7 Zfp703 Zfp704 Zfp706 Zfp707 Zfp708 Zfp709 Zfp710
Zfp712 Zfp715 Zfp719 Zfp729a Zfp738 Zfp74 Zfp740 Zfp746 Zfp747 Zfp747l1 Zfp748 Zfp750 Zfp758 Zfp760 Zfp763 Zfp764 Zfp764l1 Zfp768 Zfp770 Zfp771 Zfp777 Zfp784 Zfp786 Zfp787 Zfp788
Zfp790 Zfp791 Zfp799 Zfp800 Zfp804a Zfp804b Zfp808 Zfp809 Zfp81 Zfp810 Zfp811 Zfp819 Zfp82 Zfp820 Zfp821 Zfp825 Zfp827 Zfp830 Zfp839 Zfp84 Zfp846 Zfp85 Zfp850 Zfp853 Zfp865
Zfp866 Zfp867 Zfp868 Zfp87 Zfp871 Zfp872 Zfp874a Zfp874b Zfp879 Zfp882 Zfp9 Zfp90 Zfp91 Zfp93 Zfp932 Zfp935 Zfp936 Zfp937 Zfp938 Zfp94 Zfp940 Zfp942 Zfp943 Zfp944 Zfp945
Zfp946 Zfp947 Zfp948 Zfp949 Zfp950 Zfp951 Zfp952 Zfp954 Zfp956 Zfp958 Zfp959 Zfp960 Zfp961 Zfp970 Zfp971 Zfp974 Zfp975 Zfp976 Zfp977 Zfp989 Zfp994 Zfp995 Zfp998 Zfpl1 Zfpm1
Zfpm2 Zfr Zfr2 Zfx Zfyve1 Zfyve16 Zfyve19 Zfyve21 Zfyve26 Zfyve27 Zfyve28 Zfyve9 Zg16 Zglp1 Zgpat Zgrf1 Zhx1 Zhx2 Zhx3 Zic1 Zic4 Zic5 Zik1 Zim1 Zkscan1
Zkscan14 Zkscan16 Zkscan17 Zkscan2 Zkscan3 Zkscan5 Zkscan6 Zkscan8 Zmat1 Zmat2 Zmat3 Zmat4 Zmat5 Zmiz1 Zmiz2 Zmpste24 Zmym1 Zmym2 Zmym3 Zmym4 Zmym5 Zmym6 Zmynd10 Zmynd11 Zmynd12
Zmynd19 Zmynd8 Znfx1 Zng1 Znhit1 Znhit2 Znhit3 Znhit6 Znrd2 Znrf1 Znrf2 Znrf3 Zp3 Zpbp2 Zpr1 Zranb1 Zranb2 Zranb3 Zrsr2 Zrsr2-ps1 Zscan10 Zscan12 Zscan2 Zscan21 Zscan22
Zscan25 Zscan26 Zscan29 Zswim1 Zswim2 Zswim3 Zswim4 Zswim5 Zswim6 Zswim7 Zswim8 Zswim9 Zup1 Zw10 Zwilch Zwint Zxdc Zyg11a Zyg11b Zyx Zzef1 Zzz3

Transcription factor: Rara (retinoic acid receptor, alpha)
